Disease: microlissencephaly
Species: Caenorhabditis elegans
Database: Alliance of Genome Resources disease annotations
Description: A lissencephaly characterized by lissencephaly in combination with severe congenital microcephaly.
Identifier: DOID:0112234
Synonyms: microlissencephalies
Parent terms: is a lissencephaly
Child terms with annotated genes: lissencephaly 4 (1); lissencephaly 6 (2)
Evidence codes: IEA electronic annotation

Associated genes (9):
- mec-12 (Detyrosinated tubulin alpha-3 chain): implicated via orthology, IEA based on TUB1 (Sce)
- tba-1 (Tubulin alpha chain): implicated via orthology, IEA based on TUB1 (Sce)
- tba-2 (Tubulin alpha-2 chain): implicated via orthology, IEA based on TUB1 (Sce)
- tba-4 (Tubulin alpha chain): implicated via orthology, IEA based on TUB1 (Sce)
- tba-5 (Tubulin alpha chain): implicated via orthology, IEA based on TUB1 (Sce)
- tba-6 (Tubulin alpha chain): implicated via orthology, IEA based on TUB1 (Sce)
- tba-7 (Tubulin alpha chain): implicated via orthology, IEA based on TUB1 (Sce)
- tba-8 (Tubulin alpha-8 chain): implicated via orthology, IEA based on TUB1 (Sce)
- tba-9 (Tubulin alpha chain): implicated via orthology, IEA based on TUB1 (Sce)

Further genes annotated to more specific terms (3):
nud-2, F47G4.5, F47G4.4
